Chronic active hepatitis
Homo sapiens, Human Phenotype Ontology gene annotations

Chronic hepatitis associated with recurrent clinical exacerbations, extrahepatic manifestations, and progression to cirrhosis.

Identifier: HP:0200120
Parent terms: is a Chronic hepatitis

Genes with this phenotype in their diseases (2):
- AIRE (autoimmune regulator): autoimmune polyendocrine syndrome type 1 (OMIM:240300, 14/47)
- ALMS1 (ALMS1 centrosome and basal body associated protein): Alstrom syndrome (OMIM:203800)
